Fibromatosis
Homo sapiens, Enrichr library GeDiPNet 2023

Set type: genes associated with a disease
Resource: http://gedipnet.bicnirrh.res.in/

Genes (10):
GRM1 REST TNF CTNNB1 APC ANTXR2 GREM1 SOS1 BMPR1A WWP2
